Gene list: disulfide oxidoreductase activity (GO:0015036)
Species: Caenorhabditis elegans
Database: WormEnrichr library GO Molecular Function AutoRIF Predicted zscore
Set type: genes predicted for the term from their co-expression with genes already linked to it

Genes (200):
aagr-4, acdh-10, acn-1, acs-20, agxt-1, alh-3, atrn-1, B0393.5, blmp-1, bre-1, C01B10.11, C01F1.5, C05C8.7, C05D9.3, C06E7.4, C09F9.2, C14B9.2, C14H10.3, C26B9.3, C32D5.12, C34C12.6, C34F6.1, C44C1.1, C52D10.3, C53C11.5,
calu-1, cdh-12, cdh-5, cdh-7, clec-180, clec-78, col-128, col-46, col-76, col-99, crb-1, crt-1, cuti-1, cutl-28, cutl-6, cyn-5, cyn-6, cyp-42A1, D1005.2, dbd-18, dbd-2, ddr-2, dep-1, dex-1, dhs-16,
dhs-27, dlg-1, dnj-27, dnj-7, dpy-11, dpy-18, dpy-2, dpy-3, dpy-7, dpy-8, dre-1, eat-20, enpl-1, epi-1, F01D5.6, F10G8.8, F14B8.5, F15B9.8, F20G2.3, F21E9.2, F23H12.5, F30H5.3, F41G3.3, F44E2.4, F46G11.2,
F47B7.2, F49E10.2, F52F10.2, F53B3.5, F56D2.3, fasn-1, fbn-1, fdgt-1, fkb-3, fkb-5, gldi-9, glf-1, gly-8, grd-1, grh-1, grl-7, gtnt-16, H03E18.1, H42K12.3, hlb-1, hsp-3, hum-4, hum-6, idh-2, igcm-1,
igcm-3, ile-2, K01A2.5, K02G10.5, K08B12.1, K08E7.5, K10D3.4, lact-5, lam-1, lam-2, let-268, let-4, let-653, lgx-1, lipl-6, lon-3, lpr-3, lpr-5, lron-1, mboa-1, mig-6, mlt-10, mlt-8, mlt-9, mltn-3,
mua-3, ncam-1, nhx-9, nid-1, noah-1, noah-2, nra-4, oac-46, osr-1, pan-1, pat-4, pdi-2, pdi-6, phy-2, prmn-1, ptc-3, ptr-1, ptr-11, ptr-15, ptr-18, ptr-19, ptr-4, pxn-2, R03E9.2, R03H10.2,
rml-4, rml-5, spc-1, spds-1, sqt-1, sqt-2, sqt-3, subs-4, sup-37, sups-1, syg-1, sym-1, T03D8.6, T03G6.1, T04B8.5, T08G2.2, T09B4.8, T19B10.2, T19B10.5, T22F7.3, T26C5.2, T27A10.6, tag-297, tln-1, trap-2,
tsp-14, ttyh-1, txdc-12.1, uggt-1, unc-112, unc-52, vab-19, W01C8.5, wrt-1, wrt-10, Y102A11A.5, Y38H8A.1, Y39G8B.1, Y43F4A.1, Y46G5A.29, Y57G11C.31, Y65B4BL.1, Y71G12B.25, Y73E7A.8, ZC123.1, ZC84.1, zipt-7.2, ZK154.1, ZK154.4, ZK899.2
